Macrophages, Prostate
Mus musculus, singleCellBase

Papers: Single-cell transcriptomics identifies a distinct luminal progenitor cell type in distal prostate invagination tips
Tissue: Prostate

Markers, PMID 32807988 (4):
- Arg1 (arginase, liver)
- Ccl4 (C-C motif chemokine ligand 4)
- Clec4e (C-type lectin domain family 4, member e)
- Retnla (resistin like alpha)
